Cell type: Macrophage, Heart
Species: Mus musculus
Database: CellMarker 2.0
Cell Ontology: CL:0000235
Papers: CoBATCH for High-Throughput Single-Cell Epigenomic Profiling. Molecular cell 2019 (PMID 31471188) | The distribution of cardiac macrophages in myocardial ischaemia and cardiomyopathy. Histopathology 2005 (PMID 15720417) | Age-related changes in tissue macrophages precede cardiac functional impairment. Aging 2014 (PMID 24861132) | Single-Cell Sequencing of the Healthy and Diseased Heart Reveals Cytoskeleton-Associated Protein 4 as a New Modulator of Fibroblasts Activation. Circulation 2018 (PMID 29386203) | Tissue Resident CCR2- and CCR2+ Cardiac Macrophages Differentially Orchestrate Monocyte Recruitment and Fate Specification Following Myocardial Injury. Circulation research 2019 (PMID 30582448) | Single-cell expression profiling reveals dynamic flux of cardiac stromal, vascular and immune cells in health and injury. eLife 2019 (PMID 30912746) | Single-Cell Sequencing of Mouse Heart Immune Infiltrate in Pressure Overload-Driven Heart Failure Reveals Extent of Immune Activation. Circulation 2019 (PMID 31661975) | Single-Cell RNA Sequencing to Dissect the Immunological Network of Autoimmune Myocarditis. Circulation 2020 (PMID 32431172)
Tissue: Heart
Condition: normal

Marker genes (30):
- Adgre: experiment (PMID 30912746)
- Adgre1 (adhesion G protein-coupled receptor E1): reported as Emr1, F4/80; experiment (PMID 29386203, 32431172, 34289931, 34704457); review (PMID 33128959)
- C1qa (complement component 1, q subcomponent, alpha polypeptide): reported as C1q; experiment (PMID 30912746)
- C1qc (complement component 1, q subcomponent, C chain): experiment (PMID 35222420)
- Cd163 (CD163 antigen): experiment (PMID 29386203)
- Cd68 (CD68 antigen): experiment (PMID 30912746, 31661975, 33550817)
- Cd74 (CD74 antigen (invariant polypeptide of major histocompatibility complex, class II antigen-associated)): experiment (PMID 29386203)
- Csf1r (colony stimulating factor 1 receptor): experiment (PMID 33550817)
- Csfr1: experiment (PMID 29386203)
- Ctsc (cathepsin C): experiment (PMID 35222420)
- Fcer1g (Fc receptor, IgE, high affinity I, gamma polypeptide): experiment (PMID 33550817)
- Fcgr1 (Fc receptor, IgG, high affinity I): reported as CD64; review (PMID 33128959)
- H2-Aa (histocompatibility 2, class II antigen A, alpha): experiment (PMID 30912746)
- Hp (haptoglobin): experiment (PMID 30582448)
- Iba1 (induction of brown adipocytes 1): experiment (PMID 31661975)
- Irf8 (interferon regulatory factor 8): experiment (PMID 31471188)
- Itgam (integrin alpha M): experiment (PMID 34289931)
- Lamp2 (lysosomal-associated membrane protein 2): experiment (PMID 34704457)
- Lgals3 (lectin, galactose binding, soluble 3): experiment (PMID 33469230)
- Ly6c2 (lymphocyte antigen 6 family memberC2): experiment (PMID 30582448)
- Lyz1 (lysozyme 1): experiment (PMID 29386203)
- Maf (MAF bZIP transcription factor): experiment (PMID 30912746)
- Mertk (MER proto-oncogene tyrosine kinase): experiment (PMID 30912746)
- MOMA-2: experiment (PMID 34704457)
- Mrc1 (mannose receptor, C type 1): experiment (PMID 24861132, 30912746)
- Plac8 (placenta-specific 8): experiment (PMID 30582448)
- Ptprc (protein tyrosine phosphatase receptor type C): experiment (PMID 34289931)
- Siglec1 (sialic acid binding Ig-like lectin 1, sialoadhesin): experiment (PMID 30912746)
- Thbs: experiment (PMID 30582448)
- Trem2 (triggering receptor expressed on myeloid cells 2): experiment (PMID 30912746)
